Organism: Homo sapiens
Source: Enrichr library Rare Diseases GeneRIF Gene Lists
Set type: genes associated with a disease
Resource: https://www.ncbi.nlm.nih.gov/gene/about-generif

Genes (168):
ADAM17, AGT, AGTR1, AKT1, ALOX5, ANGPT1, ANGPT2, BGN, BIRC5, CCL11, CCL2, CCL26, CCN1, CD14, CD274, CD4, CD40LG, CD55, CD69, CFLAR, CMA1, CRP, CTH, CTLA4, CTNNB1,
CXADR, CXCL10, CXCL12, CXCL16, CXCL9, CYP1A1, DAG1, DDIT3, DES, DMD, DNAJC15, DNAJC3, DSC2, DSP, EIF3B, EIF4B, EIF4G1, EIF4G2, F3, FAS, FASLG, FASN, GAB1, GAS5, GCLC,
GJA1, GOLGA2, GP6, HGF, HLA-B, HLA-DQB1, HLA-DRB4, HMGB1, HMOX1, HNRNPD, HSF1, HSPA1A, ICAM1, IFIH1, IFNG, IFNGR1, IFNGR2, IKBKB, IL10, IL12RB1, IL17A, IL18, IL1A, IL6, IL6ST,
IL7R, ISG15, ITCH, ITK, JUP, KCNE1, KCNH2, KCNQ1, LCN2, LGALS1, LGALS3, LILRB1, LRP6, MBL2, MERTK, MFGE8, MIR1-1, MIR1-2, MIR126, MIR133B, MIR146B, MIR148A, MIR155, MIR19B1, MIR208B,
MIR214, MIR499A, MIR98, MIRLET7I, MMP2, MMP9, MTOR, MYD88, MYH6, NCAM1, NDUFV1, NFAT5, NFATC1, NFKB1, NOD2, NPPB, OGN, PDCD1, PLAUR, PMP22, PPP1R13L, PRF1, PSME3, PTK2, PTK2B,
PTPRC, PTX3, RBM38, RELA, RHOU, RUNX1, S100A8, S100A9, S1PR1, SCN5A, SEMA4A, SEMA4D, SERPINA1, SIVA1, SLC22A5, SLC25A4, SP7, SPP1, SPRED1, SREBF1, ST2, STAT1, STAT3, TCAP, TDP2,
TFPI, THBS2, TICAM1, TLR2, TLR3, TLR4, TLR8, TNC, TNF, TNFRSF1B, TNNI3, TNNT1, TP53, TSHR, TSPO, TXN, VCAM1, VSIG4

Gene set: Myocarditis
